microRNA set: TRIM2
Species: Homo sapiens
Database: miEAA, miRTarBase mature

microRNAs (39):
- hsa-miR-335-5p
- hsa-miR-511-3p
- hsa-miR-1258
- hsa-miR-223-5p
- hsa-miR-6867-5p
- hsa-miR-374b-5p
- hsa-miR-19b-3p
- hsa-miR-411-5p
- hsa-miR-671-5p
- hsa-miR-493-5p
- hsa-miR-21-5p
- hsa-miR-186-5p
- hsa-miR-1197
- hsa-miR-181c-5p
- hsa-miR-130b-3p
- hsa-miR-3190-3p
- hsa-miR-1-3p
- hsa-miR-369-3p
- hsa-miR-5011-5p
- hsa-miR-181a-5p
- hsa-miR-410-3p
- hsa-miR-5690
- hsa-miR-6849-5p
- hsa-miR-5692c
- hsa-miR-10a-5p
- hsa-miR-1244
- hsa-miR-655-3p
- hsa-miR-6828-5p
- hsa-miR-374c-5p
- hsa-miR-1277-5p
- hsa-miR-5692b
- hsa-miR-3117-3p
- hsa-miR-6079
- hsa-miR-374a-5p
- hsa-miR-504-5p
- hsa-miR-574-5p
- hsa-miR-190a-3p
- hsa-miR-10b-5p
- hsa-miR-3681-5p
